# nephrotic syndrome type 16

Organism: Mus musculus
Source: Alliance of Genome Resources disease annotations
Evidence codes: IEA electronic annotation

A familial nephrotic syndrome that has material basis in homozygous or compound heterozygous mutation in the KANK2 gene on chromosome 19p13.

Associated genes (1):
- Kank2 (KN motif and ankyrin repeat domains 2): implicated via orthology, IEA based on KANK2 (Hsa)

Identifier: DOID:0080272
Synonyms: nephrotic syndrome 16; NPHS16
Parent terms: is a autosomal recessive disease; is a familial nephrotic syndrome
